amine-lyase activity
Schizosaccharomyces pombe, Gene Ontology annotations

Catalysis of the release of amines by the cleavage of a carbon-nitrogen bond or the reverse reaction with an amine as a substrate.

Identifier: GO:0016843
Parent terms: is a carbon-nitrogen lyase activity
Child terms with annotated genes: pyridoxal 5'-phosphate synthase (glutamine hydrolysing) activity (1)
Aspect: molecular function
Evidence codes: IBA biological aspect of ancestor

Genes annotated directly (1):
- snz1 (pyridoxal 5'-phosphate synthase (glutamine hydrolyzing)): enables, IBA
